Factor: SOX2 (SRY-box transcription factor 2) (part 3 of 7)
Species: Homo sapiens
Database: GTRD 20.06
Method: at least one ChIP-seq meta-cluster of the factor in the promoter, -1000 to +100 bp from the transcription start site

Bound genes, continued:
ENSG00000228175, ENSG00000228201, ENSG00000228236, ENSG00000228238, ENSG00000228242, ENSG00000228261, ENSG00000228262, ENSG00000228265, ENSG00000228274, ENSG00000228288, ENSG00000228293, ENSG00000228327, ENSG00000228350, ENSG00000228393, ENSG00000228404, ENSG00000228437, ENSG00000228438, ENSG00000228453, ENSG00000228459, ENSG00000228481, ENSG00000228506, ENSG00000228507, ENSG00000228512, ENSG00000228532, ENSG00000228548,
ENSG00000228624, ENSG00000228681, ENSG00000228683, ENSG00000228687, ENSG00000228737, ENSG00000228750, ENSG00000228782, ENSG00000228791, ENSG00000228801, ENSG00000228835, ENSG00000228839, ENSG00000228903, ENSG00000228917, ENSG00000228918, ENSG00000228928, ENSG00000228943, ENSG00000228956, ENSG00000229032, ENSG00000229106, ENSG00000229143, ENSG00000229155, ENSG00000229167, ENSG00000229204, ENSG00000229249, ENSG00000229259,
ENSG00000229276, ENSG00000229282, ENSG00000229291, ENSG00000229345, ENSG00000229385, ENSG00000229386, ENSG00000229388, ENSG00000229421, ENSG00000229473, ENSG00000229539, ENSG00000229582, ENSG00000229609, ENSG00000229652, ENSG00000229666, ENSG00000229671, ENSG00000229672, ENSG00000229694, ENSG00000229751, ENSG00000229766, ENSG00000229792, ENSG00000229816, ENSG00000229830, ENSG00000229906, ENSG00000229922, ENSG00000229931,
ENSG00000229938, ENSG00000229989, ENSG00000230021, ENSG00000230024, ENSG00000230067, ENSG00000230080, ENSG00000230124, ENSG00000230146, ENSG00000230161, ENSG00000230165, ENSG00000230185, ENSG00000230198, ENSG00000230201, ENSG00000230204, ENSG00000230212, ENSG00000230256, ENSG00000230258, ENSG00000230290, ENSG00000230310, ENSG00000230373, ENSG00000230385, ENSG00000230434, ENSG00000230438, ENSG00000230457, ENSG00000230525,
ENSG00000230530, ENSG00000230571, ENSG00000230604, ENSG00000230617, ENSG00000230630, ENSG00000230641, ENSG00000230647, ENSG00000230658, ENSG00000230690, ENSG00000230695, ENSG00000230731, ENSG00000230777, ENSG00000230832, ENSG00000230910, ENSG00000230955, ENSG00000231079, ENSG00000231100, ENSG00000231113, ENSG00000231123, ENSG00000231154, ENSG00000231170, ENSG00000231188, ENSG00000231207, ENSG00000231210, ENSG00000231294,
ENSG00000231304, ENSG00000231364, ENSG00000231369, ENSG00000231381, ENSG00000231404, ENSG00000231441, ENSG00000231510, ENSG00000231529, ENSG00000231547, ENSG00000231566, ENSG00000231584, ENSG00000231622, ENSG00000231643, ENSG00000231703, ENSG00000231711, ENSG00000231726, ENSG00000231764, ENSG00000231770, ENSG00000231802, ENSG00000231827, ENSG00000231840, ENSG00000231841, ENSG00000231856, ENSG00000231906, ENSG00000231933,
ENSG00000231952, ENSG00000231976, ENSG00000231991, ENSG00000232022, ENSG00000232044, ENSG00000232046, ENSG00000232065, ENSG00000232068, ENSG00000232098, ENSG00000232104, ENSG00000232298, ENSG00000232332, ENSG00000232412, ENSG00000232445, ENSG00000232455, ENSG00000232465, ENSG00000232498, ENSG00000232504, ENSG00000232518, ENSG00000232624, ENSG00000232663, ENSG00000232701, ENSG00000232725, ENSG00000232750, ENSG00000232756,
ENSG00000232799, ENSG00000232855, ENSG00000232874, ENSG00000232879, ENSG00000232909, ENSG00000232912, ENSG00000232925, ENSG00000233058, ENSG00000233063, ENSG00000233098, ENSG00000233108, ENSG00000233111, ENSG00000233117, ENSG00000233118, ENSG00000233170, ENSG00000233190, ENSG00000233236, ENSG00000233246, ENSG00000233247, ENSG00000233352, ENSG00000233367, ENSG00000233383, ENSG00000233396, ENSG00000233405, ENSG00000233442,
ENSG00000233483, ENSG00000233491, ENSG00000233492, ENSG00000233509, ENSG00000233547, ENSG00000233565, ENSG00000233609, ENSG00000233684, ENSG00000233712, ENSG00000233720, ENSG00000233723, ENSG00000233737, ENSG00000233797, ENSG00000233806, ENSG00000233825, ENSG00000233830, ENSG00000233836, ENSG00000233858, ENSG00000233860, ENSG00000233868, ENSG00000233891, ENSG00000233975, ENSG00000233990, ENSG00000234001, ENSG00000234026,
ENSG00000234062, ENSG00000234076, ENSG00000234159, ENSG00000234177, ENSG00000234192, ENSG00000234206, ENSG00000234207, ENSG00000234219, ENSG00000234261, ENSG00000234279, ENSG00000234282, ENSG00000234323, ENSG00000234350, ENSG00000234476, ENSG00000234477, ENSG00000234494, ENSG00000234502, ENSG00000234509, ENSG00000234515, ENSG00000234518, ENSG00000234567, ENSG00000234614, ENSG00000234658, ENSG00000234678, ENSG00000234680,
ENSG00000234688, ENSG00000234690, ENSG00000234695, ENSG00000234775, ENSG00000234800, ENSG00000234811, ENSG00000234832, ENSG00000234967, ENSG00000235008, ENSG00000235013, ENSG00000235015, ENSG00000235035, ENSG00000235084, ENSG00000235095, ENSG00000235121, ENSG00000235159, ENSG00000235166, ENSG00000235182, ENSG00000235214, ENSG00000235237, ENSG00000235308, ENSG00000235312, ENSG00000235354, ENSG00000235357, ENSG00000235363,
ENSG00000235382, ENSG00000235410, ENSG00000235454, ENSG00000235494, ENSG00000235501, ENSG00000235513, ENSG00000235522, ENSG00000235586, ENSG00000235647, ENSG00000235679, ENSG00000235717, ENSG00000235790, ENSG00000235848, ENSG00000235901, ENSG00000235911, ENSG00000235924, ENSG00000235926, ENSG00000235944, ENSG00000235988, ENSG00000235994, ENSG00000236017, ENSG00000236021, ENSG00000236035, ENSG00000236107, ENSG00000236153,
ENSG00000236156, ENSG00000236172, ENSG00000236200, ENSG00000236255, ENSG00000236269, ENSG00000236307, ENSG00000236347, ENSG00000236352, ENSG00000236414, ENSG00000236437, ENSG00000236474, ENSG00000236519, ENSG00000236591, ENSG00000236643, ENSG00000236646, ENSG00000236677, ENSG00000236751, ENSG00000236888, ENSG00000236890, ENSG00000236936, ENSG00000237004, ENSG00000237021, ENSG00000237027, ENSG00000237054, ENSG00000237072,
ENSG00000237074, ENSG00000237092, ENSG00000237138, ENSG00000237158, ENSG00000237285, ENSG00000237298, ENSG00000237301, ENSG00000237352, ENSG00000237436, ENSG00000237453, ENSG00000237494, ENSG00000237499, ENSG00000237525, ENSG00000237557, ENSG00000237620, ENSG00000237666, ENSG00000237705, ENSG00000237728, ENSG00000237775, ENSG00000237786, ENSG00000237836, ENSG00000237854, ENSG00000237923, ENSG00000237945, ENSG00000237953,
ENSG00000237987, ENSG00000238021, ENSG00000238029, ENSG00000238042, ENSG00000238058, ENSG00000238123, ENSG00000238165, ENSG00000238166, ENSG00000238221, ENSG00000238250, ENSG00000238262, ENSG00000238266, ENSG00000238279, ENSG00000238290, ENSG00000238324, ENSG00000238344, ENSG00000238755, ENSG00000238837, ENSG00000239218, ENSG00000239265, ENSG00000239453, ENSG00000239523, ENSG00000239528, ENSG00000239559, ENSG00000239569,
ENSG00000239828, ENSG00000239911, ENSG00000239969, ENSG00000240050, ENSG00000240163, ENSG00000240281, ENSG00000240328, ENSG00000240429, ENSG00000240454, ENSG00000240535, ENSG00000240667, ENSG00000240704, ENSG00000240766, ENSG00000240777, ENSG00000240790, ENSG00000240875, ENSG00000241098, ENSG00000241143, ENSG00000241202, ENSG00000241305, ENSG00000241350, ENSG00000241383, ENSG00000241397, ENSG00000241754, ENSG00000241767,
ENSG00000241907, ENSG00000241985, ENSG00000242073, ENSG00000242136, ENSG00000242147, ENSG00000242151, ENSG00000242154, ENSG00000242162, ENSG00000242242, ENSG00000242337, ENSG00000242387, ENSG00000242737, ENSG00000242770, ENSG00000242797, ENSG00000242816, ENSG00000242911, ENSG00000243024, ENSG00000243044, ENSG00000243193, ENSG00000243225, ENSG00000243280, ENSG00000243300, ENSG00000243440, ENSG00000243479, ENSG00000243491,
ENSG00000243495, ENSG00000243498, ENSG00000243507, ENSG00000243583, ENSG00000243620, ENSG00000243686, ENSG00000243766, ENSG00000243961, ENSG00000244036, ENSG00000244144, ENSG00000244167, ENSG00000244199, ENSG00000244295, ENSG00000244300, ENSG00000244301, ENSG00000244358, ENSG00000244422, ENSG00000244493, ENSG00000244513, ENSG00000244560, ENSG00000244573, ENSG00000244619, ENSG00000244627, ENSG00000244649, ENSG00000244652,
ENSG00000244676, ENSG00000244730, ENSG00000244753, ENSG00000244879, ENSG00000245059, ENSG00000245112, ENSG00000245156, ENSG00000245281, ENSG00000245322, ENSG00000245526, ENSG00000245552, ENSG00000245694, ENSG00000245750, ENSG00000245768, ENSG00000245904, ENSG00000245910, ENSG00000245958, ENSG00000246250, ENSG00000246263, ENSG00000246323, ENSG00000246334, ENSG00000246560, ENSG00000246627, ENSG00000246877, ENSG00000246889,
ENSG00000246898, ENSG00000246982, ENSG00000247199, ENSG00000247317, ENSG00000247324, ENSG00000247570, ENSG00000247699, ENSG00000247735, ENSG00000247844, ENSG00000248092, ENSG00000248101, ENSG00000248121, ENSG00000248161, ENSG00000248184, ENSG00000248222, ENSG00000248231, ENSG00000248275, ENSG00000248278, ENSG00000248336, ENSG00000248337, ENSG00000248351, ENSG00000248461, ENSG00000248587, ENSG00000248621, ENSG00000248651,
ENSG00000248708, ENSG00000248740, ENSG00000248750, ENSG00000248846, ENSG00000248861, ENSG00000248925, ENSG00000248926, ENSG00000248955, ENSG00000248993, ENSG00000249017, ENSG00000249031, ENSG00000249069, ENSG00000249085, ENSG00000249112, ENSG00000249135, ENSG00000249141, ENSG00000249152, ENSG00000249157, ENSG00000249209, ENSG00000249216, ENSG00000249244, ENSG00000249262, ENSG00000249333, ENSG00000249352, ENSG00000249360,
ENSG00000249378, ENSG00000249406, ENSG00000249423, ENSG00000249460, ENSG00000249494, ENSG00000249519, ENSG00000249540, ENSG00000249572, ENSG00000249650, ENSG00000249735, ENSG00000249738, ENSG00000249741, ENSG00000249743, ENSG00000249747, ENSG00000249773, ENSG00000249776, ENSG00000249846, ENSG00000249852, ENSG00000249898, ENSG00000249973, ENSG00000250061, ENSG00000250068, ENSG00000250103, ENSG00000250156, ENSG00000250222,
ENSG00000250243, ENSG00000250244, ENSG00000250247, ENSG00000250299, ENSG00000250309, ENSG00000250343, ENSG00000250349, ENSG00000250400, ENSG00000250407, ENSG00000250515, ENSG00000250519, ENSG00000250522, ENSG00000250529, ENSG00000250560, ENSG00000250600, ENSG00000250602, ENSG00000250629, ENSG00000250634, ENSG00000250645, ENSG00000250654, ENSG00000250666, ENSG00000250672, ENSG00000250684, ENSG00000250705, ENSG00000250756,
ENSG00000250762, ENSG00000250770, ENSG00000250771, ENSG00000250778, ENSG00000250869, ENSG00000250891, ENSG00000250900, ENSG00000250910, ENSG00000250938, ENSG00000250968, ENSG00000250984, ENSG00000251011, ENSG00000251015, ENSG00000251118, ENSG00000251131, ENSG00000251151, ENSG00000251196, ENSG00000251203, ENSG00000251204, ENSG00000251209, ENSG00000251249, ENSG00000251279, ENSG00000251291, ENSG00000251298, ENSG00000251301,
ENSG00000251396, ENSG00000251438, ENSG00000251445, ENSG00000251461, ENSG00000251529, ENSG00000251535, ENSG00000251537, ENSG00000251569, ENSG00000251591, ENSG00000251605, ENSG00000251661, ENSG00000251675, ENSG00000251844, ENSG00000252139, ENSG00000252211, ENSG00000252850, ENSG00000252993, ENSG00000253102, ENSG00000253173, ENSG00000253181, ENSG00000253227, ENSG00000253266, ENSG00000253320, ENSG00000253330, ENSG00000253346,
ENSG00000253370, ENSG00000253379, ENSG00000253390, ENSG00000253395, ENSG00000253438, ENSG00000253477, ENSG00000253507, ENSG00000253528, ENSG00000253535, ENSG00000253549, ENSG00000253552, ENSG00000253553, ENSG00000253563, ENSG00000253603, ENSG00000253618, ENSG00000253623, ENSG00000253633, ENSG00000253660, ENSG00000253665, ENSG00000253669, ENSG00000253677, ENSG00000253695, ENSG00000253702, ENSG00000253720, ENSG00000253760,
ENSG00000253819, ENSG00000253865, ENSG00000253879, ENSG00000253894, ENSG00000253966, ENSG00000253991, ENSG00000253997, ENSG00000254027, ENSG00000254067, ENSG00000254080, ENSG00000254114, ENSG00000254119, ENSG00000254131, ENSG00000254199, ENSG00000254233, ENSG00000254247, ENSG00000254275, ENSG00000254286, ENSG00000254297, ENSG00000254328, ENSG00000254333, ENSG00000254336, ENSG00000254396, ENSG00000254427, ENSG00000254456,
ENSG00000254483, ENSG00000254543, ENSG00000254552, ENSG00000254553, ENSG00000254554, ENSG00000254557, ENSG00000254582, ENSG00000254591, ENSG00000254635, ENSG00000254678, ENSG00000254687, ENSG00000254692, ENSG00000254699, ENSG00000254702, ENSG00000254732, ENSG00000254762, ENSG00000254779, ENSG00000254789, ENSG00000254791, ENSG00000254811, ENSG00000254854, ENSG00000254860, ENSG00000254887, ENSG00000254906, ENSG00000254915,
ENSG00000254929, ENSG00000254957, ENSG00000254966, ENSG00000255059, ENSG00000255073, ENSG00000255075, ENSG00000255104, ENSG00000255105, ENSG00000255139, ENSG00000255146, ENSG00000255198, ENSG00000255226, ENSG00000255234, ENSG00000255236, ENSG00000255254, ENSG00000255267, ENSG00000255285, ENSG00000255292, ENSG00000255326, ENSG00000255330, ENSG00000255339, ENSG00000255432, ENSG00000255439, ENSG00000255443, ENSG00000255507,
ENSG00000255508, ENSG00000255513, ENSG00000255517, ENSG00000255533, ENSG00000255551, ENSG00000255552, ENSG00000255563, ENSG00000255568, ENSG00000255583, ENSG00000255663, ENSG00000255725, ENSG00000255734, ENSG00000255790, ENSG00000255864, ENSG00000255921, ENSG00000255947, ENSG00000255958, ENSG00000255966, ENSG00000255968, ENSG00000255992, ENSG00000256004, ENSG00000256028, ENSG00000256035, ENSG00000256044, ENSG00000256073,
ENSG00000256083, ENSG00000256098, ENSG00000256100, ENSG00000256128, ENSG00000256148, ENSG00000256155, ENSG00000256164, ENSG00000256206, ENSG00000256276, ENSG00000256311, ENSG00000256407, ENSG00000256500, ENSG00000256514, ENSG00000256552, ENSG00000256566, ENSG00000256591, ENSG00000256594, ENSG00000256632, ENSG00000256637, ENSG00000256646, ENSG00000256661, ENSG00000256725, ENSG00000256825, ENSG00000256837, ENSG00000256861,
ENSG00000256879, ENSG00000256902, ENSG00000256950, ENSG00000256966, ENSG00000256969, ENSG00000257052, ENSG00000257060, ENSG00000257129, ENSG00000257135, ENSG00000257155, ENSG00000257191, ENSG00000257221, ENSG00000257252, ENSG00000257254, ENSG00000257287, ENSG00000257303, ENSG00000257327, ENSG00000257345, ENSG00000257355, ENSG00000257379, ENSG00000257390, ENSG00000257433, ENSG00000257477, ENSG00000257489, ENSG00000257512,
ENSG00000257520, ENSG00000257599, ENSG00000257657, ENSG00000257725, ENSG00000257800, ENSG00000257808, ENSG00000257818, ENSG00000257830, ENSG00000257839, ENSG00000257847, ENSG00000257906, ENSG00000257920, ENSG00000257921, ENSG00000257953, ENSG00000257986, ENSG00000258017, ENSG00000258018, ENSG00000258072, ENSG00000258101, ENSG00000258104, ENSG00000258107, ENSG00000258111, ENSG00000258114, ENSG00000258175, ENSG00000258186,
ENSG00000258224, ENSG00000258256, ENSG00000258273, ENSG00000258288, ENSG00000258311, ENSG00000258325, ENSG00000258357, ENSG00000258380, ENSG00000258384, ENSG00000258404, ENSG00000258446, ENSG00000258457, ENSG00000258465, ENSG00000258474, ENSG00000258531, ENSG00000258539, ENSG00000258605, ENSG00000258623, ENSG00000258633, ENSG00000258636, ENSG00000258647, ENSG00000258657, ENSG00000258665, ENSG00000258674, ENSG00000258677,
ENSG00000258680, ENSG00000258690, ENSG00000258691, ENSG00000258704, ENSG00000258728, ENSG00000258734, ENSG00000258740, ENSG00000258748, ENSG00000258752, ENSG00000258754, ENSG00000258777, ENSG00000258790, ENSG00000258796, ENSG00000258809, ENSG00000258826, ENSG00000258856, ENSG00000258864, ENSG00000258881, ENSG00000258892, ENSG00000258924, ENSG00000258955, ENSG00000258957, ENSG00000258963, ENSG00000258971, ENSG00000258982,
ENSG00000258998, ENSG00000258999, ENSG00000259053, ENSG00000259054, ENSG00000259059, ENSG00000259060, ENSG00000259066, ENSG00000259080, ENSG00000259088, ENSG00000259098, ENSG00000259115, ENSG00000259117, ENSG00000259130, ENSG00000259132, ENSG00000259160, ENSG00000259164, ENSG00000259171, ENSG00000259251, ENSG00000259280, ENSG00000259285, ENSG00000259288, ENSG00000259296, ENSG00000259300, ENSG00000259316, ENSG00000259342,
ENSG00000259349, ENSG00000259354, ENSG00000259370, ENSG00000259372, ENSG00000259380, ENSG00000259404, ENSG00000259424, ENSG00000259467, ENSG00000259474, ENSG00000259513, ENSG00000259522, ENSG00000259531, ENSG00000259556, ENSG00000259564, ENSG00000259572, ENSG00000259577, ENSG00000259595, ENSG00000259609, ENSG00000259630, ENSG00000259635, ENSG00000259641, ENSG00000259655, ENSG00000259685, ENSG00000259687, ENSG00000259700,
ENSG00000259717, ENSG00000259720, ENSG00000259722, ENSG00000259750, ENSG00000259784, ENSG00000259786, ENSG00000259788, ENSG00000259827, ENSG00000259867, ENSG00000259899, ENSG00000259917, ENSG00000259929, ENSG00000259943, ENSG00000259953, ENSG00000260000, ENSG00000260018, ENSG00000260093, ENSG00000260101, ENSG00000260109, ENSG00000260170, ENSG00000260209, ENSG00000260213, ENSG00000260219, ENSG00000260233, ENSG00000260249,
ENSG00000260265, ENSG00000260274, ENSG00000260308, ENSG00000260342, ENSG00000260352, ENSG00000260404, ENSG00000260430, ENSG00000260440, ENSG00000260450, ENSG00000260455, ENSG00000260475, ENSG00000260493, ENSG00000260498, ENSG00000260519, ENSG00000260526, ENSG00000260576, ENSG00000260608, ENSG00000260650, ENSG00000260657, ENSG00000260664, ENSG00000260669, ENSG00000260678, ENSG00000260680, ENSG00000260706, ENSG00000260729,
ENSG00000260735, ENSG00000260774, ENSG00000260778, ENSG00000260806, ENSG00000260828, ENSG00000260851, ENSG00000260887, ENSG00000260899, ENSG00000260905, ENSG00000260908, ENSG00000260927, ENSG00000260943, ENSG00000261002, ENSG00000261029, ENSG00000261067, ENSG00000261092, ENSG00000261147, ENSG00000261190, ENSG00000261202, ENSG00000261208, ENSG00000261220, ENSG00000261242, ENSG00000261303, ENSG00000261313, ENSG00000261333,
ENSG00000261348, ENSG00000261410, ENSG00000261420, ENSG00000261423, ENSG00000261429, ENSG00000261431, ENSG00000261459, ENSG00000261487, ENSG00000261514, ENSG00000261553, ENSG00000261574, ENSG00000261595, ENSG00000261635, ENSG00000261637, ENSG00000261717, ENSG00000261804, ENSG00000261821, ENSG00000261832, ENSG00000261882, ENSG00000261884, ENSG00000261886, ENSG00000262001, ENSG00000262099, ENSG00000262302, ENSG00000262304,
ENSG00000262481, ENSG00000262633, ENSG00000262660, ENSG00000262703, ENSG00000262728, ENSG00000262818, ENSG00000262879, ENSG00000262880, ENSG00000263020, ENSG00000263063, ENSG00000263082, ENSG00000263096, ENSG00000263212, ENSG00000263252, ENSG00000263293, ENSG00000263300, ENSG00000263307, ENSG00000263312, ENSG00000263370, ENSG00000263627, ENSG00000263809, ENSG00000263884, ENSG00000263917, ENSG00000263934, ENSG00000263963,
ENSG00000264029, ENSG00000264093, ENSG00000264116, ENSG00000264148, ENSG00000264187, ENSG00000264289, ENSG00000264300, ENSG00000264345, ENSG00000264458, ENSG00000264538, ENSG00000264545, ENSG00000264575, ENSG00000264630, ENSG00000264659, ENSG00000264668, ENSG00000264772, ENSG00000264914, ENSG00000264920, ENSG00000265008, ENSG00000265257, ENSG00000265342, ENSG00000265428, ENSG00000265451, ENSG00000265799, ENSG00000265818,
ENSG00000265907, ENSG00000266013, ENSG00000266149, ENSG00000266282, ENSG00000266441, ENSG00000266904, ENSG00000266913, ENSG00000266933, ENSG00000266954, ENSG00000266969, ENSG00000266978, ENSG00000266981, ENSG00000266988, ENSG00000267001, ENSG00000267002, ENSG00000267022, ENSG00000267059, ENSG00000267097, ENSG00000267112, ENSG00000267120, ENSG00000267140, ENSG00000267144, ENSG00000267146, ENSG00000267173, ENSG00000267220,
ENSG00000267228, ENSG00000267239, ENSG00000267245, ENSG00000267261, ENSG00000267268, ENSG00000267269, ENSG00000267278, ENSG00000267280, ENSG00000267282, ENSG00000267312, ENSG00000267314, ENSG00000267321, ENSG00000267322, ENSG00000267325, ENSG00000267334, ENSG00000267335, ENSG00000267340, ENSG00000267360, ENSG00000267375, ENSG00000267383, ENSG00000267395, ENSG00000267402, ENSG00000267417, ENSG00000267422, ENSG00000267426,
ENSG00000267475, ENSG00000267477, ENSG00000267506, ENSG00000267530, ENSG00000267552, ENSG00000267581, ENSG00000267594, ENSG00000267598, ENSG00000267599, ENSG00000267640, ENSG00000267653, ENSG00000267676, ENSG00000267689, ENSG00000267699, ENSG00000267712, ENSG00000267740, ENSG00000267751, ENSG00000267827, ENSG00000267852, ENSG00000267952, ENSG00000268061, ENSG00000268107, ENSG00000268133, ENSG00000268140, ENSG00000268163,
ENSG00000268173, ENSG00000268230, ENSG00000268266, ENSG00000268400, ENSG00000268620, ENSG00000268643, ENSG00000268744, ENSG00000268750, ENSG00000268784, ENSG00000268790, ENSG00000268847, ENSG00000268858, ENSG00000268869, ENSG00000268870, ENSG00000268889, ENSG00000269019, ENSG00000269026, ENSG00000269038, ENSG00000269054, ENSG00000269107, ENSG00000269110, ENSG00000269145, ENSG00000269303, ENSG00000269307, ENSG00000269388,
ENSG00000269473, ENSG00000269476, ENSG00000269495, ENSG00000269514, ENSG00000269533, ENSG00000269547, ENSG00000269590, ENSG00000269681, ENSG00000269721, ENSG00000269749, ENSG00000269755, ENSG00000269859, ENSG00000269921, ENSG00000269961, ENSG00000270024, ENSG00000270084, ENSG00000270111, ENSG00000270136, ENSG00000270149, ENSG00000270177, ENSG00000270189, ENSG00000270257, ENSG00000270275, ENSG00000270296, ENSG00000270316,
ENSG00000270344, ENSG00000270412, ENSG00000270413, ENSG00000270433, ENSG00000270475, ENSG00000270500, ENSG00000270562, ENSG00000270604, ENSG00000270607, ENSG00000270673, ENSG00000270691, ENSG00000270694, ENSG00000270745, ENSG00000270761, ENSG00000270775, ENSG00000270804, ENSG00000270866, ENSG00000270876, ENSG00000270954, ENSG00000270980, ENSG00000270989, ENSG00000271002, ENSG00000271022, ENSG00000271040, ENSG00000271086,
ENSG00000271099, ENSG00000271119, ENSG00000271138, ENSG00000271190, ENSG00000271200, ENSG00000271361, ENSG00000271369, ENSG00000271370, ENSG00000271414, ENSG00000271430, ENSG00000271443, ENSG00000271483, ENSG00000271538, ENSG00000271618, ENSG00000271707, ENSG00000271714, ENSG00000271741, ENSG00000271784, ENSG00000271849, ENSG00000271853, ENSG00000271855, ENSG00000271888, ENSG00000271918, ENSG00000271938, ENSG00000271943,
ENSG00000271949, ENSG00000271959, ENSG00000271991, ENSG00000272068, ENSG00000272081, ENSG00000272086, ENSG00000272104, ENSG00000272139, ENSG00000272146, ENSG00000272162, ENSG00000272164, ENSG00000272170, ENSG00000272172, ENSG00000272192, ENSG00000272195, ENSG00000272205, ENSG00000272273, ENSG00000272274, ENSG00000272384, ENSG00000272410, ENSG00000272438, ENSG00000272459, ENSG00000272508, ENSG00000272523, ENSG00000272524,
ENSG00000272525, ENSG00000272556, ENSG00000272562, ENSG00000272579, ENSG00000272617, ENSG00000272645, ENSG00000272647, ENSG00000272657, ENSG00000272662, ENSG00000272663, ENSG00000272677, ENSG00000272679, ENSG00000272693, ENSG00000272721, ENSG00000272734, ENSG00000272741, ENSG00000272752, ENSG00000272772, ENSG00000272822, ENSG00000272853, ENSG00000272869, ENSG00000272888, ENSG00000272894, ENSG00000272896, ENSG00000272921,
ENSG00000272931, ENSG00000272933, ENSG00000272967, ENSG00000272981, ENSG00000273004, ENSG00000273049, ENSG00000273062, ENSG00000273084, ENSG00000273129, ENSG00000273167, ENSG00000273179, ENSG00000273184, ENSG00000273217, ENSG00000273249, ENSG00000273269, ENSG00000273270, ENSG00000273272, ENSG00000273297, ENSG00000273299, ENSG00000273331, ENSG00000273340, ENSG00000273345, ENSG00000273432, ENSG00000273472, ENSG00000273537,
ENSG00000273570, ENSG00000273571, ENSG00000273596, ENSG00000273621, ENSG00000273628, ENSG00000273654, ENSG00000273658, ENSG00000273674, ENSG00000273721, ENSG00000273734, ENSG00000273767, ENSG00000273784, ENSG00000273870, ENSG00000274259, ENSG00000274293, ENSG00000274321, ENSG00000274330, ENSG00000274397, ENSG00000274430, ENSG00000274491, ENSG00000274605, ENSG00000274637, ENSG00000274760, ENSG00000274775, ENSG00000274798,
ENSG00000274823, ENSG00000274836, ENSG00000275011, ENSG00000275038, ENSG00000275069, ENSG00000275103, ENSG00000275134, ENSG00000275198, ENSG00000275294, ENSG00000275359, ENSG00000275372, ENSG00000275406, ENSG00000275448, ENSG00000275613, ENSG00000275625, ENSG00000275645, ENSG00000275646, ENSG00000275674, ENSG00000275693, ENSG00000275905, ENSG00000275945, ENSG00000275971, ENSG00000275981, ENSG00000276015, ENSG00000276057,
ENSG00000276074, ENSG00000276089, ENSG00000276302, ENSG00000276362, ENSG00000276418, ENSG00000276494, ENSG00000276528, ENSG00000276530, ENSG00000276609, ENSG00000276664, ENSG00000276670, ENSG00000276678, ENSG00000276690, ENSG00000276784, ENSG00000276841, ENSG00000276991, ENSG00000277035, ENSG00000277108, ENSG00000277142, ENSG00000277188, ENSG00000277357, ENSG00000277444, ENSG00000277460, ENSG00000277511, ENSG00000277553,
ENSG00000277563, ENSG00000277583, ENSG00000277602, ENSG00000277715, ENSG00000277718, ENSG00000277782, ENSG00000277922, ENSG00000277967, ENSG00000277981, ENSG00000278013, ENSG00000278026, ENSG00000278050, ENSG00000278077, ENSG00000278144, ENSG00000278200, ENSG00000278217, ENSG00000278234, ENSG00000278237, ENSG00000278292, ENSG00000278324, ENSG00000278404, ENSG00000278513, ENSG00000278592, ENSG00000278630, ENSG00000278683
